Organism: Sus scrofa
Source: Gene Ontology annotations
Aspect: cellular component
Evidence codes: IEA electronic annotation

Genes annotated directly: located in, IEA (5):
- DES (desmin)
- MYBPC3 (myosin binding protein C3)
- MYH7B (myosin heavy chain 7B)
- TNNI3
- TNNT2

GO term: cardiac myofibril
A cardiac myofibril is a myofibril specific to cardiac muscle cells.
Identifier: GO:0097512
Parent terms: is a myofibril
